Organism: Homo sapiens
Source: DrugCentral

Targets (61):
- ADRB3 (adrenoceptor beta 3): pKi 5.267; gpcr
- OPRD1 (opioid receptor delta 1): pKi 5.756; gpcr
- SLC6A3 (solute carrier family 6 member 3): pKi 5.353; transporter
- SLC6A2 (solute carrier family 6 member 2): pKi 5.104; transporter
- ADRA2B (adrenoceptor alpha 2B): pKi 5.429; gpcr
- TBXAS1 (thromboxane A synthase 1): pIC50 7.854; enzyme
- CHRM2 (cholinergic receptor muscarinic 2): pKi 5.287; gpcr
- ADRB1 (adrenoceptor beta 1): pKi 5.186; gpcr
- NR3C1 (nuclear receptor subfamily 3 group C member 1): pKi 5.829; nuclear hormone receptor
- PTGS2 (prostaglandin-endoperoxide synthase 2): pIC50 4.379; enzyme
- AVPR2 (arginine vasopressin receptor 2): pIC50 5.6; gpcr
- OPRM1 (opioid receptor mu 1): pKi 6.136; gpcr
- CCR4 (C-C motif chemokine receptor 4): pIC50 5.8; gpcr
- KCNA3 (potassium voltage-gated channel subfamily A member 3): pIC50 5.22; ion channel
- CXCR1 (C-X-C motif chemokine receptor 1): pIC50 5.7; gpcr
- CYP19A1 (cytochrome P450 family 19 subfamily A member 1): pIC50 8.74; enzyme
- DRD1 (dopamine receptor D1): pKi 5.346; gpcr
- ADRA1D (adrenoceptor alpha 1D): pKi 5.132; gpcr
- CYP17A1 (cytochrome P450 family 17 subfamily A member 1): pIC50 7.089; enzyme
- NR1H4 (nuclear receptor subfamily 1 group H member 4): pIC50 5.49; nuclear hormone receptor
- HRH2 (histamine receptor H2): pKi 5.294; gpcr
- HTR2C (5-hydroxytryptamine receptor 2C): pKi 5.12; gpcr
- CYP3A4 (cytochrome P450 family 3 subfamily A member 4): pIC50 7.699; enzyme
- CYP8B1 (cytochrome P450 family 8 subfamily B member 1): pIC50 6.1; enzyme
- HTR2A (5-hydroxytryptamine receptor 2A): pKi 5.497; gpcr
- SLC22A1 (solute carrier family 22 member 1): pIC50 4.92; transporter
- OPRK1 (opioid receptor kappa 1): pKi 5.598; gpcr
- FYN (FYN proto-oncogene, Src family tyrosine kinase): pIC50 4.497; kinase
- ERBB2 (erb-b2 receptor tyrosine kinase 2): pIC50 4.178; kinase
- NR1I2 (nuclear receptor subfamily 1 group I member 2): nuclear hormone receptor
- HTR6 (5-hydroxytryptamine receptor 6): pKi 5.235; gpcr
- KCNN4 (potassium calcium-activated channel subfamily N member 4): pIC50 7.15; ion channel
- HTR2B (5-hydroxytryptamine receptor 2B): pKi 5.132; gpcr
- DRD4 (dopamine receptor D4): pKi 5.156; gpcr
- ADRA2A (adrenoceptor alpha 2A): pKi 5.351; gpcr
- CHRM4 (cholinergic receptor muscarinic 4): pKi 5.785; gpcr
- ADORA2A (adenosine A2a receptor): pKi 5.147; gpcr
- MDH1 (malate dehydrogenase 1): pIC50 4.46; enzyme
- ABCB1 (ATP binding cassette subfamily B member 1): pIC50 5.174; transporter
- CHRM1 (cholinergic receptor muscarinic 1): pKi 5.781; gpcr
- ADORA1 (adenosine A1 receptor): pKi 5.106; gpcr
- CYSLTR1 (cysteinyl leukotriene receptor 1): pKi 4.78; gpcr
- DRD2 (dopamine receptor D2): pKi 5.391; gpcr
- CYP2C9 (cytochrome P450 family 2 subfamily C member 9): pIC50 7.796; enzyme
- PTAFR (platelet activating factor receptor): pKi 4.645; gpcr
- ADORA3 (adenosine A3 receptor): pKi 5.571; gpcr
- EGFR (epidermal growth factor receptor): pIC50 4.159; kinase
- ACHE (acetylcholinesterase (Yt blood group)): pIC50 4.712; enzyme
- HTR1A (5-hydroxytryptamine receptor 1A): pKi 4.995; gpcr
- SLC6A4 (solute carrier family 6 member 4): pKi 5.514; transporter
- CYP51A1 (cytochrome P450 family 51 subfamily A member 1): pIC50 6.89; enzyme
- NR1I3 (nuclear receptor subfamily 1 group I member 3): antagonist; pIC50 6.16; nuclear hormone receptor
- HRH1 (histamine receptor H1): pKi 5.466; gpcr
- CHRM3 (cholinergic receptor muscarinic 3): pKi 5.677; gpcr
- CYP2C19 (cytochrome P450 family 2 subfamily C member 19): pIC50 7.796; enzyme
- VCP (valosin containing protein): pIC50 5.85; enzyme
- TACR1 (tachykinin receptor 1): pKi 5.058; gpcr
- KCNH2 (potassium voltage-gated channel subfamily H member 2): pIC50 5.52; ion channel
- TACR2 (tachykinin receptor 2): pKi 5.471; gpcr
- DRD3 (dopamine receptor D3): pKi 6.046; gpcr
- CA2 (carbonic anhydrase 2): pIC50 4.521; enzyme

Compound: clotrimazole
